# neurotransmitter loading into synaptic vesicle

Organism: Rattus norvegicus
Source: Gene Ontology annotations
Aspect: biological process
Evidence codes: IBA biological aspect of ancestor; IDA direct assay; IEA electronic annotation; IMP mutant phenotype; ISO sequence orthology

The active transport of neurotransmitters into a synaptic vesicle. This import is fuelled by an electrochemical gradient across the vesicle membrane, established by the action of proton pumps.

Genes annotated directly (7):
- Slc17a8 (solute carrier family 17 member 8): involved in, IBA; IEA; ISO
- Slc18a2 (solute carrier family 18 member A2): involved in, ISO
- Slc17a6 (solute carrier family 17 member 6): involved in, IDA PMID:11502256; IMP PMID:11502256; IBA
- Slc17a7 (solute carrier family 17 member 7): involved in, IBA; ISO
- Slc18a3 (solute carrier family 18 member A3): involved in, IDA (occurs in neuromuscular junction) PMID:9182805; IMP (occurs in neuromuscular junction) PMID:9182805; IEA; ISO
- Slc32a1 (solute carrier family 32 member 1): involved in, IDA PMID:9349821; IMP PMID:9349821; IBA
- Slc17a5 (solute carrier family 17 member 5): involved in, IEA; ISO

Further genes annotated to more specific terms (3):
Ddc, Slc18a1, Th

Identifier: GO:0098700
Synonyms: neurotransmitter import into synaptic vesicle; neurotransmitter uptake into synaptic vesicle; synaptic vesicle neurotransmitter loading
Parent terms: is a neurotransmitter transport; is a establishment of localization in cell; part of synaptic vesicle cycle
Child terms with annotated genes: aminergic neurotransmitter loading into synaptic vesicle (4)
